Organism: Rattus norvegicus
Source: miEAA, miRWalk GO mature

microRNAs (3):
rno-miR-494-3p, rno-miR-132-3p, rno-miR-21-5p

microRNA set: GO0043220 schmidt lanterman incisure
